microRNA set: Ap3d1
Species: Mus musculus
Database: miEAA, miRTarBase mature

microRNAs (2):
- mmu-miR-15a-5p
- mmu-miR-17-5p
